early endosome to late endosome transport
Sus scrofa, Gene Ontology annotations

The directed movement of substances, in membrane-bounded vesicles, from the early sorting endosomes to the late sorting endosomes.

Identifier: GO:0045022
Parent terms: is a vesicle-mediated transport between endosomal compartments
Aspect: biological process
Evidence codes: IBA biological aspect of ancestor; IEA electronic annotation; ISS sequence or structural similarity

Genes annotated directly (5):
- ANKRD27 (ankyrin repeat domain 27): involved in, IBA
- BECN1 (beclin 1): involved in, IEA; ISS
- DMXL1 (Dmx like 1): involved in, IBA
- PIK3C3 (phosphatidylinositol 3-kinase catalytic subunit type 3): involved in, IEA; ISS
- WDR91 (WD repeat domain 91): involved in, IEA; IBA

Genes annotated directly: involved in, IEA (10):
- HOOK2 (hook microtubule tethering protein 2)
- SNF8 (SNF8 subunit of ESCRT-II)
- RAB5A (RAB5A, member RAS oncogene family)
- PIK3R4 (phosphoinositide-3-kinase regulatory subunit 4)
- AKTIP (AKT interacting protein)
- KIF16B (kinesin family member 16B)
- LOC100622718 (syntaxin-8)
- ATG14 (autophagy related 14)
- LMTK2 (lemur tyrosine kinase 2)
- EMP2 (epithelial membrane protein 2)

Genes annotated directly: involved in, IBA; IEA (4):
FHIP1B, SNX16, RILP, PTPN23
